histone H3K14 acetyltransferase activity
Schizosaccharomyces pombe, Gene Ontology annotations

Catalysis of the reaction: acetyl-CoA + histone H3 L-lysine (position 14) = CoA + histone H3 N6-acetyl-L-lysine (position 14).

Identifier: GO:0036408
Synonyms: histone acetylase activity (H3-K14 specific); histone acetyltransferase activity (H3-K14 specific); histone H3-K14 acetyltransferase activity; histone lysine N-acetyltransferase activity (H3-K14 specific)
Parent terms: is a histone H3 acetyltransferase activity
Aspect: molecular function
Evidence codes: IMP mutant phenotype; TAS traceable author statement

Genes annotated directly (2):
- gcn5 (SAGA complex histone acetyltransferase catalytic subunit Gcn5): enables, IMP (part of negative regulation of conjugation with cellular fusion) PMID:19056896
- mst2 (histone acetyltransferase Mst2): enables, TAS PMID:21289066
